# chondrocyte hypertrophy (GO:0003415)

Organism: Mus musculus
Source: miEAA, GO Annotations indirect mature

microRNAs (11):
- mmu-miR-124-3p
- mmu-miR-124-5p
- mmu-miR-145a-5p
- mmu-miR-15a-5p
- mmu-miR-202-3p
- mmu-miR-202-5p
- mmu-miR-343
- mmu-miR-3473c
- mmu-miR-374b-5p
- mmu-miR-692
- mmu-miR-712-5p
